STAT4 (signal transducer and activator of transcription 4)
Homo sapiens, ChEA3 tissue library, fibroblast

Content: genes co-expressed with the factor in samples of this tissue

Co-expressed genes (300):
RP11-373N22.4, ELOCP30, GSTM2P1, SPDEF, AC005154.8, RP11-184B22.2, PHYHIPL, PLPPR1, BMP3, KRT18P35, OSTN, ENPP5, RERGL, HMGCS2, RP11-166O4.4, TPD52L1, RP11-326I11.1, FAM13C, TMEM100, IRX6, SOX4, SELENOWP1, ATP6V1G2, RP11-170L3.4, PTPN20CP,
ZIC4, RP11-345F18.1, FBXL21P, BTN3A3, KLRC4, ABCD2, CH25H, RAB3A, HLF, TMTC2, ANGPTL1, SNAP25, MORN5, SERPINI1, CLEC20A, AC069282.6, ITM2A, COG3, ZBBX, SPAG6, LNX1, RRAGD, PGAM2, KIFAP3, CYP39A1,
COX6A1, GASK1B, RARB, IGF1, PDIK1L, C11orf52, AC005779.2, CNTN5, BRINP3, SNAP91, CSRNP3, DCLK1, TCEAL5, AFTPH, APC, GOLGA8UP, RP11-343H5.4, CH17-260O16.1, RUFY3, DUSP26, CYFIP2, CPE, AC006539.3, C8orf89, RIMBP2,
GRIA3, KIDINS220, RMND5A, CRY2, GRIA2, DYNC1I1, TXLNB, RORA, CNTN3, APBB1, STMN4, TESK2, TMOD2, ZNF385D, NAP1L2, PTP4A1P1, CEP350, NCOA2, ARHGDIB, BRINP1, GRM5, ZNF35, BCL2L1, SYNE1, MGARP,
NAPG, KBTBD11, CTC-308K20.4, CEP85L, CLCN4, FBXW7, KRTAP5-2, KIF5C, MAP1LC3BP1, RP11-134G8.6, NCAM2, LSAMP, RP4-744I24.4, REV3L, RANBP3L, DNM3, PCSK1N, ANP32CP, CTD-2540L5.9, NRXN2, AKR1C3, NRSN1, TTBK1, PIK3R1, DUSP8,
HEPH, COL25A1, AL356053.1, TSHZ2, NCOA1, RP11-212P7.1, AP000619.5, HS6ST3, MYO1B, THSD7A, PLEKHB1, CNTN1, SBF2, PPM1L, SCAMP5, PARG, GPRIN3, PPARGC1A, CD200R1, HERC1, CPNE4, DOK6, RPLP1P13, AC016727.3, ITPR1,
SP3, HTR2A, CMAHP, SPTBN1, NBR1, CLASP2, AKAP11, IFTAP, CTC-559E9.9, MYT1L, MAP3K10, HSPE1P19, DGLUCY, OR8A1, SCAF8, PHYH, XPR1, GEMIN2P2, CHST11, RRM2B, ZBTB43, HCFC2, NBEA, SLC23A2, ZFP2,
SLCO6A1, ROBO1, BRINP2, TBC1D9, DICER1, TRIL, ADGRB3, MEF2C, MTCL3, SECISBP2L, ANK2, DLX1, PITX2, PPFIA2, CD5L, SUSD4, ATP6V0A1, EFNA3, ATRNL1, PTGFRN, SLC8A3, AMPH, MSANTD4, DTX3, ZNF385B,
FOXK1, DHRS3, SYT11, TDO2, QPCT, NCAM1, LRRC7, UBC, FOXO6, LIN7A, EVL, TRIM9, ZDBF2, PVALB, INSYN1, BTBD8, COL21A1, HIVEP2, SCRT1, LGI3, BLTP1, KIAA0513, RP11-477E3.2, CIMAP3, PDE4DIP,
DLX2, MATR3, TRAK1, RLF, NR1D1, CREG1, BMF, DOCK3, CNN2P6, RAPGEF4, DNAJC12, NEXMIF, HAND2, VPS41, CCL8, BMERB1, AMBN, CYP19A1, PALMD, SLC4A10, ZFAT, ZNF101P1, ADCK1, VSTM2L, TET2,
CAMK4, SIAH3, CXCL17, AC009014.3, DDX24, RCAN2, LRP1B, ZC3H6, NECAP1, SYP, EBF1, DAAM1, SESN3, FTH1P22, LNPEP, MXI1, LRRC39, PITPNM1, EXOC4, RP11-15E18.5, PTCHD4, RP5-1100E15.4, MYH15, NBL1, CCDC181,
RABEP1, NGLY1, CDR1, SLC22A17, R3HDM2P1, SPG11, BIRC6, LMTK2, GUCY1A2, GPC5, ELOVL3, PDE3A, HR, TP53INP1, SRGAP3, DLG2, PCDHB2, NKIRAS1, GET3, PSD3, WDFY3, ZBTB4, FAT3, EGF, VAV3
